Organism: Homo sapiens
Source: GTRD 20.06 (part 6 of 13)
Method: at least one ChIP-seq meta-cluster of the factor in the promoter, -1000 to +100 bp from the transcription start site

Bound genes, continued:
ENSG00000254447, ENSG00000254450, ENSG00000254453, ENSG00000254455, ENSG00000254456, ENSG00000254481, ENSG00000254483, ENSG00000254502, ENSG00000254518, ENSG00000254536, ENSG00000254552, ENSG00000254553, ENSG00000254554, ENSG00000254557, ENSG00000254583, ENSG00000254591, ENSG00000254596, ENSG00000254601, ENSG00000254607, ENSG00000254610, ENSG00000254621, ENSG00000254633, ENSG00000254635, ENSG00000254638, ENSG00000254644,
ENSG00000254670, ENSG00000254678, ENSG00000254680, ENSG00000254687, ENSG00000254692, ENSG00000254699, ENSG00000254706, ENSG00000254708, ENSG00000254712, ENSG00000254732, ENSG00000254762, ENSG00000254774, ENSG00000254779, ENSG00000254780, ENSG00000254786, ENSG00000254789, ENSG00000254791, ENSG00000254811, ENSG00000254812, ENSG00000254842, ENSG00000254853, ENSG00000254854, ENSG00000254860, ENSG00000254879, ENSG00000254887,
ENSG00000254892, ENSG00000254893, ENSG00000254906, ENSG00000254915, ENSG00000254917, ENSG00000254924, ENSG00000254929, ENSG00000254966, ENSG00000254973, ENSG00000254979, ENSG00000255003, ENSG00000255027, ENSG00000255045, ENSG00000255050, ENSG00000255054, ENSG00000255057, ENSG00000255065, ENSG00000255073, ENSG00000255093, ENSG00000255104, ENSG00000255121, ENSG00000255136, ENSG00000255139, ENSG00000255144, ENSG00000255145,
ENSG00000255159, ENSG00000255161, ENSG00000255166, ENSG00000255182, ENSG00000255198, ENSG00000255207, ENSG00000255226, ENSG00000255234, ENSG00000255236, ENSG00000255254, ENSG00000255267, ENSG00000255270, ENSG00000255276, ENSG00000255280, ENSG00000255286, ENSG00000255292, ENSG00000255300, ENSG00000255308, ENSG00000255311, ENSG00000255326, ENSG00000255327, ENSG00000255330, ENSG00000255336, ENSG00000255339, ENSG00000255358,
ENSG00000255368, ENSG00000255369, ENSG00000255390, ENSG00000255400, ENSG00000255401, ENSG00000255422, ENSG00000255427, ENSG00000255432, ENSG00000255439, ENSG00000255443, ENSG00000255463, ENSG00000255465, ENSG00000255469, ENSG00000255471, ENSG00000255497, ENSG00000255507, ENSG00000255508, ENSG00000255513, ENSG00000255517, ENSG00000255518, ENSG00000255519, ENSG00000255530, ENSG00000255533, ENSG00000255552, ENSG00000255568,
ENSG00000255581, ENSG00000255583, ENSG00000255595, ENSG00000255606, ENSG00000255641, ENSG00000255663, ENSG00000255666, ENSG00000255669, ENSG00000255679, ENSG00000255714, ENSG00000255725, ENSG00000255730, ENSG00000255760, ENSG00000255790, ENSG00000255819, ENSG00000255835, ENSG00000255838, ENSG00000255864, ENSG00000255872, ENSG00000255900, ENSG00000255909, ENSG00000255916, ENSG00000255921, ENSG00000255949, ENSG00000255958,
ENSG00000255965, ENSG00000255966, ENSG00000255968, ENSG00000255977, ENSG00000255992, ENSG00000256004, ENSG00000256007, ENSG00000256028, ENSG00000256030, ENSG00000256035, ENSG00000256044, ENSG00000256073, ENSG00000256077, ENSG00000256083, ENSG00000256098, ENSG00000256100, ENSG00000256128, ENSG00000256134, ENSG00000256155, ENSG00000256159, ENSG00000256164, ENSG00000256167, ENSG00000256171, ENSG00000256176, ENSG00000256196,
ENSG00000256206, ENSG00000256210, ENSG00000256221, ENSG00000256237, ENSG00000256248, ENSG00000256262, ENSG00000256276, ENSG00000256292, ENSG00000256311, ENSG00000256343, ENSG00000256353, ENSG00000256372, ENSG00000256377, ENSG00000256379, ENSG00000256407, ENSG00000256448, ENSG00000256450, ENSG00000256464, ENSG00000256500, ENSG00000256514, ENSG00000256540, ENSG00000256552, ENSG00000256566, ENSG00000256591, ENSG00000256594,
ENSG00000256627, ENSG00000256632, ENSG00000256637, ENSG00000256640, ENSG00000256646, ENSG00000256681, ENSG00000256717, ENSG00000256720, ENSG00000256721, ENSG00000256725, ENSG00000256742, ENSG00000256748, ENSG00000256803, ENSG00000256810, ENSG00000256825, ENSG00000256826, ENSG00000256827, ENSG00000256835, ENSG00000256837, ENSG00000256843, ENSG00000256861, ENSG00000256879, ENSG00000256902, ENSG00000256904, ENSG00000256913,
ENSG00000256925, ENSG00000256948, ENSG00000256950, ENSG00000256951, ENSG00000256966, ENSG00000256969, ENSG00000256972, ENSG00000256982, ENSG00000256987, ENSG00000257052, ENSG00000257060, ENSG00000257062, ENSG00000257065, ENSG00000257074, ENSG00000257097, ENSG00000257114, ENSG00000257126, ENSG00000257129, ENSG00000257135, ENSG00000257137, ENSG00000257146, ENSG00000257155, ENSG00000257159, ENSG00000257169, ENSG00000257191,
ENSG00000257193, ENSG00000257221, ENSG00000257228, ENSG00000257252, ENSG00000257271, ENSG00000257287, ENSG00000257303, ENSG00000257319, ENSG00000257327, ENSG00000257336, ENSG00000257341, ENSG00000257343, ENSG00000257345, ENSG00000257355, ENSG00000257360, ENSG00000257364, ENSG00000257379, ENSG00000257389, ENSG00000257390, ENSG00000257402, ENSG00000257433, ENSG00000257477, ENSG00000257488, ENSG00000257489, ENSG00000257497,
ENSG00000257503, ENSG00000257512, ENSG00000257520, ENSG00000257526, ENSG00000257531, ENSG00000257545, ENSG00000257564, ENSG00000257570, ENSG00000257582, ENSG00000257622, ENSG00000257624, ENSG00000257643, ENSG00000257649, ENSG00000257657, ENSG00000257666, ENSG00000257674, ENSG00000257680, ENSG00000257681, ENSG00000257718, ENSG00000257720, ENSG00000257723, ENSG00000257725, ENSG00000257763, ENSG00000257767, ENSG00000257777,
ENSG00000257800, ENSG00000257808, ENSG00000257818, ENSG00000257820, ENSG00000257830, ENSG00000257839, ENSG00000257847, ENSG00000257878, ENSG00000257883, ENSG00000257894, ENSG00000257896, ENSG00000257906, ENSG00000257912, ENSG00000257920, ENSG00000257921, ENSG00000257924, ENSG00000257935, ENSG00000257953, ENSG00000257954, ENSG00000257956, ENSG00000257989, ENSG00000258017, ENSG00000258026, ENSG00000258038, ENSG00000258048,
ENSG00000258051, ENSG00000258072, ENSG00000258077, ENSG00000258082, ENSG00000258086, ENSG00000258101, ENSG00000258104, ENSG00000258111, ENSG00000258114, ENSG00000258120, ENSG00000258125, ENSG00000258130, ENSG00000258168, ENSG00000258179, ENSG00000258184, ENSG00000258186, ENSG00000258197, ENSG00000258215, ENSG00000258224, ENSG00000258230, ENSG00000258244, ENSG00000258253, ENSG00000258256, ENSG00000258271, ENSG00000258285,
ENSG00000258288, ENSG00000258311, ENSG00000258325, ENSG00000258352, ENSG00000258376, ENSG00000258380, ENSG00000258384, ENSG00000258402, ENSG00000258404, ENSG00000258411, ENSG00000258415, ENSG00000258417, ENSG00000258427, ENSG00000258440, ENSG00000258446, ENSG00000258457, ENSG00000258465, ENSG00000258469, ENSG00000258474, ENSG00000258476, ENSG00000258493, ENSG00000258503, ENSG00000258507, ENSG00000258529, ENSG00000258531,
ENSG00000258539, ENSG00000258552, ENSG00000258563, ENSG00000258565, ENSG00000258566, ENSG00000258568, ENSG00000258569, ENSG00000258570, ENSG00000258571, ENSG00000258591, ENSG00000258592, ENSG00000258595, ENSG00000258599, ENSG00000258605, ENSG00000258615, ENSG00000258620, ENSG00000258623, ENSG00000258627, ENSG00000258633, ENSG00000258636, ENSG00000258653, ENSG00000258655, ENSG00000258656, ENSG00000258658, ENSG00000258665,
ENSG00000258666, ENSG00000258668, ENSG00000258671, ENSG00000258674, ENSG00000258675, ENSG00000258677, ENSG00000258689, ENSG00000258690, ENSG00000258691, ENSG00000258704, ENSG00000258711, ENSG00000258718, ENSG00000258728, ENSG00000258740, ENSG00000258741, ENSG00000258743, ENSG00000258748, ENSG00000258752, ENSG00000258754, ENSG00000258773, ENSG00000258774, ENSG00000258776, ENSG00000258777, ENSG00000258785, ENSG00000258790,
ENSG00000258793, ENSG00000258802, ENSG00000258813, ENSG00000258825, ENSG00000258826, ENSG00000258829, ENSG00000258851, ENSG00000258864, ENSG00000258870, ENSG00000258881, ENSG00000258887, ENSG00000258892, ENSG00000258897, ENSG00000258900, ENSG00000258924, ENSG00000258941, ENSG00000258955, ENSG00000258957, ENSG00000258960, ENSG00000258968, ENSG00000258971, ENSG00000258981, ENSG00000258982, ENSG00000258989, ENSG00000258998,
ENSG00000258999, ENSG00000259003, ENSG00000259020, ENSG00000259023, ENSG00000259053, ENSG00000259054, ENSG00000259059, ENSG00000259060, ENSG00000259066, ENSG00000259068, ENSG00000259079, ENSG00000259080, ENSG00000259084, ENSG00000259088, ENSG00000259096, ENSG00000259098, ENSG00000259115, ENSG00000259130, ENSG00000259132, ENSG00000259155, ENSG00000259160, ENSG00000259162, ENSG00000259164, ENSG00000259167, ENSG00000259171,
ENSG00000259191, ENSG00000259196, ENSG00000259205, ENSG00000259215, ENSG00000259235, ENSG00000259236, ENSG00000259238, ENSG00000259239, ENSG00000259241, ENSG00000259242, ENSG00000259251, ENSG00000259265, ENSG00000259269, ENSG00000259270, ENSG00000259273, ENSG00000259275, ENSG00000259279, ENSG00000259280, ENSG00000259285, ENSG00000259288, ENSG00000259300, ENSG00000259301, ENSG00000259315, ENSG00000259316, ENSG00000259319,
ENSG00000259320, ENSG00000259322, ENSG00000259337, ENSG00000259340, ENSG00000259342, ENSG00000259347, ENSG00000259348, ENSG00000259349, ENSG00000259350, ENSG00000259353, ENSG00000259354, ENSG00000259363, ENSG00000259370, ENSG00000259372, ENSG00000259374, ENSG00000259375, ENSG00000259380, ENSG00000259381, ENSG00000259404, ENSG00000259405, ENSG00000259409, ENSG00000259416, ENSG00000259424, ENSG00000259425, ENSG00000259433,
ENSG00000259441, ENSG00000259459, ENSG00000259461, ENSG00000259464, ENSG00000259467, ENSG00000259474, ENSG00000259475, ENSG00000259477, ENSG00000259498, ENSG00000259500, ENSG00000259513, ENSG00000259521, ENSG00000259522, ENSG00000259532, ENSG00000259533, ENSG00000259546, ENSG00000259555, ENSG00000259557, ENSG00000259560, ENSG00000259562, ENSG00000259564, ENSG00000259570, ENSG00000259572, ENSG00000259577, ENSG00000259579,
ENSG00000259580, ENSG00000259591, ENSG00000259595, ENSG00000259602, ENSG00000259609, ENSG00000259621, ENSG00000259630, ENSG00000259632, ENSG00000259635, ENSG00000259637, ENSG00000259641, ENSG00000259642, ENSG00000259650, ENSG00000259652, ENSG00000259664, ENSG00000259669, ENSG00000259670, ENSG00000259675, ENSG00000259677, ENSG00000259685, ENSG00000259687, ENSG00000259692, ENSG00000259700, ENSG00000259702, ENSG00000259703,
ENSG00000259709, ENSG00000259712, ENSG00000259717, ENSG00000259720, ENSG00000259723, ENSG00000259725, ENSG00000259738, ENSG00000259742, ENSG00000259747, ENSG00000259750, ENSG00000259753, ENSG00000259755, ENSG00000259763, ENSG00000259774, ENSG00000259775, ENSG00000259784, ENSG00000259786, ENSG00000259788, ENSG00000259826, ENSG00000259827, ENSG00000259832, ENSG00000259838, ENSG00000259843, ENSG00000259854, ENSG00000259856,
ENSG00000259863, ENSG00000259864, ENSG00000259867, ENSG00000259910, ENSG00000259917, ENSG00000259929, ENSG00000259934, ENSG00000259943, ENSG00000259953, ENSG00000259970, ENSG00000259983, ENSG00000259993, ENSG00000260000, ENSG00000260005, ENSG00000260007, ENSG00000260018, ENSG00000260031, ENSG00000260057, ENSG00000260081, ENSG00000260093, ENSG00000260101, ENSG00000260103, ENSG00000260123, ENSG00000260148, ENSG00000260156,
ENSG00000260159, ENSG00000260170, ENSG00000260173, ENSG00000260184, ENSG00000260186, ENSG00000260209, ENSG00000260213, ENSG00000260219, ENSG00000260233, ENSG00000260235, ENSG00000260239, ENSG00000260249, ENSG00000260255, ENSG00000260261, ENSG00000260265, ENSG00000260274, ENSG00000260281, ENSG00000260282, ENSG00000260285, ENSG00000260302, ENSG00000260308, ENSG00000260317, ENSG00000260328, ENSG00000260338, ENSG00000260341,
ENSG00000260342, ENSG00000260347, ENSG00000260350, ENSG00000260352, ENSG00000260375, ENSG00000260395, ENSG00000260403, ENSG00000260404, ENSG00000260410, ENSG00000260411, ENSG00000260420, ENSG00000260430, ENSG00000260443, ENSG00000260450, ENSG00000260455, ENSG00000260469, ENSG00000260475, ENSG00000260479, ENSG00000260483, ENSG00000260488, ENSG00000260493, ENSG00000260498, ENSG00000260519, ENSG00000260521, ENSG00000260526,
ENSG00000260537, ENSG00000260549, ENSG00000260564, ENSG00000260565, ENSG00000260572, ENSG00000260584, ENSG00000260608, ENSG00000260614, ENSG00000260622, ENSG00000260624, ENSG00000260641, ENSG00000260650, ENSG00000260657, ENSG00000260669, ENSG00000260678, ENSG00000260687, ENSG00000260702, ENSG00000260706, ENSG00000260714, ENSG00000260729, ENSG00000260735, ENSG00000260742, ENSG00000260764, ENSG00000260769, ENSG00000260774,
ENSG00000260776, ENSG00000260778, ENSG00000260782, ENSG00000260803, ENSG00000260806, ENSG00000260815, ENSG00000260828, ENSG00000260848, ENSG00000260851, ENSG00000260861, ENSG00000260870, ENSG00000260874, ENSG00000260887, ENSG00000260899, ENSG00000260905, ENSG00000260908, ENSG00000260909, ENSG00000260910, ENSG00000260914, ENSG00000260923, ENSG00000260924, ENSG00000260927, ENSG00000260944, ENSG00000260976, ENSG00000260990,
ENSG00000260991, ENSG00000260992, ENSG00000261002, ENSG00000261017, ENSG00000261029, ENSG00000261039, ENSG00000261045, ENSG00000261047, ENSG00000261056, ENSG00000261067, ENSG00000261071, ENSG00000261084, ENSG00000261092, ENSG00000261102, ENSG00000261130, ENSG00000261147, ENSG00000261190, ENSG00000261197, ENSG00000261202, ENSG00000261208, ENSG00000261215, ENSG00000261220, ENSG00000261226, ENSG00000261227, ENSG00000261235,
ENSG00000261242, ENSG00000261259, ENSG00000261263, ENSG00000261265, ENSG00000261268, ENSG00000261303, ENSG00000261313, ENSG00000261326, ENSG00000261348, ENSG00000261349, ENSG00000261375, ENSG00000261416, ENSG00000261420, ENSG00000261423, ENSG00000261427, ENSG00000261429, ENSG00000261431, ENSG00000261437, ENSG00000261439, ENSG00000261459, ENSG00000261471, ENSG00000261475, ENSG00000261485, ENSG00000261487, ENSG00000261496,
ENSG00000261514, ENSG00000261522, ENSG00000261553, ENSG00000261559, ENSG00000261574, ENSG00000261575, ENSG00000261595, ENSG00000261604, ENSG00000261606, ENSG00000261611, ENSG00000261614, ENSG00000261635, ENSG00000261637, ENSG00000261645, ENSG00000261647, ENSG00000261691, ENSG00000261717, ENSG00000261719, ENSG00000261727, ENSG00000261759, ENSG00000261761, ENSG00000261793, ENSG00000261804, ENSG00000261832, ENSG00000261882,
ENSG00000261884, ENSG00000261886, ENSG00000262001, ENSG00000262097, ENSG00000262099, ENSG00000262140, ENSG00000262147, ENSG00000262222, ENSG00000262235, ENSG00000262294, ENSG00000262302, ENSG00000262304, ENSG00000262322, ENSG00000262352, ENSG00000262408, ENSG00000262420, ENSG00000262434, ENSG00000262445, ENSG00000262470, ENSG00000262481, ENSG00000262560, ENSG00000262583, ENSG00000262587, ENSG00000262619, ENSG00000262633,
ENSG00000262636, ENSG00000262651, ENSG00000262660, ENSG00000262681, ENSG00000262691, ENSG00000262703, ENSG00000262708, ENSG00000262728, ENSG00000262730, ENSG00000262777, ENSG00000262803, ENSG00000262810, ENSG00000262831, ENSG00000262870, ENSG00000262879, ENSG00000262880, ENSG00000262903, ENSG00000262962, ENSG00000263013, ENSG00000263020, ENSG00000263045, ENSG00000263063, ENSG00000263082, ENSG00000263096, ENSG00000263146,
ENSG00000263154, ENSG00000263179, ENSG00000263212, ENSG00000263237, ENSG00000263252, ENSG00000263293, ENSG00000263300, ENSG00000263307, ENSG00000263311, ENSG00000263312, ENSG00000263343, ENSG00000263366, ENSG00000263369, ENSG00000263370, ENSG00000263551, ENSG00000263585, ENSG00000263606, ENSG00000263620, ENSG00000263627, ENSG00000263648, ENSG00000263682, ENSG00000263684, ENSG00000263709, ENSG00000263748, ENSG00000263787,
ENSG00000263798, ENSG00000263809, ENSG00000263862, ENSG00000263873, ENSG00000263884, ENSG00000263917, ENSG00000263934, ENSG00000263958, ENSG00000263963, ENSG00000264029, ENSG00000264031, ENSG00000264057, ENSG00000264058, ENSG00000264066, ENSG00000264070, ENSG00000264093, ENSG00000264116, ENSG00000264138, ENSG00000264148, ENSG00000264164, ENSG00000264174, ENSG00000264187, ENSG00000264193, ENSG00000264217, ENSG00000264289,
ENSG00000264300, ENSG00000264345, ENSG00000264373, ENSG00000264404, ENSG00000264431, ENSG00000264443, ENSG00000264458, ENSG00000264488, ENSG00000264503, ENSG00000264538, ENSG00000264545, ENSG00000264575, ENSG00000264589, ENSG00000264644, ENSG00000264655, ENSG00000264659, ENSG00000264663, ENSG00000264668, ENSG00000264689, ENSG00000264714, ENSG00000264772, ENSG00000264775, ENSG00000264813, ENSG00000264834, ENSG00000264845,
ENSG00000264860, ENSG00000264914, ENSG00000264920, ENSG00000264943, ENSG00000264970, ENSG00000265008, ENSG00000265015, ENSG00000265028, ENSG00000265099, ENSG00000265118, ENSG00000265168, ENSG00000265179, ENSG00000265257, ENSG00000265262, ENSG00000265293, ENSG00000265313, ENSG00000265316, ENSG00000265342, ENSG00000265401, ENSG00000265428, ENSG00000265451, ENSG00000265460, ENSG00000265574, ENSG00000265690, ENSG00000265758,
ENSG00000265794, ENSG00000265798, ENSG00000265799, ENSG00000265818, ENSG00000265863, ENSG00000265888, ENSG00000265897, ENSG00000265907, ENSG00000265916, ENSG00000265982, ENSG00000266013, ENSG00000266036, ENSG00000266050, ENSG00000266086, ENSG00000266101, ENSG00000266149, ENSG00000266155, ENSG00000266190, ENSG00000266202, ENSG00000266256, ENSG00000266282, ENSG00000266296, ENSG00000266302, ENSG00000266304, ENSG00000266306,
ENSG00000266312, ENSG00000266373, ENSG00000266397, ENSG00000266441, ENSG00000266473, ENSG00000266501, ENSG00000266527, ENSG00000266575, ENSG00000266604, ENSG00000266673, ENSG00000266718, ENSG00000266728, ENSG00000266771, ENSG00000266806, ENSG00000266824, ENSG00000266844, ENSG00000266865, ENSG00000266885, ENSG00000266891, ENSG00000266904, ENSG00000266907, ENSG00000266910, ENSG00000266913, ENSG00000266929, ENSG00000266933,
ENSG00000266950, ENSG00000266955, ENSG00000266959, ENSG00000266960, ENSG00000266969, ENSG00000266973, ENSG00000266978, ENSG00000266981, ENSG00000266984, ENSG00000266988, ENSG00000266994, ENSG00000267001, ENSG00000267002, ENSG00000267014, ENSG00000267022, ENSG00000267036, ENSG00000267047, ENSG00000267059, ENSG00000267082, ENSG00000267110, ENSG00000267120, ENSG00000267121, ENSG00000267125, ENSG00000267135, ENSG00000267140,
ENSG00000267142, ENSG00000267144, ENSG00000267145, ENSG00000267146, ENSG00000267147, ENSG00000267148, ENSG00000267150, ENSG00000267156, ENSG00000267162, ENSG00000267165, ENSG00000267166, ENSG00000267168, ENSG00000267173, ENSG00000267174, ENSG00000267179, ENSG00000267185, ENSG00000267187, ENSG00000267188, ENSG00000267191, ENSG00000267194, ENSG00000267228, ENSG00000267239, ENSG00000267245, ENSG00000267261, ENSG00000267265,
ENSG00000267268, ENSG00000267269, ENSG00000267278, ENSG00000267280, ENSG00000267282, ENSG00000267287, ENSG00000267292, ENSG00000267299, ENSG00000267314, ENSG00000267315, ENSG00000267317, ENSG00000267318, ENSG00000267321, ENSG00000267322, ENSG00000267324, ENSG00000267325, ENSG00000267332, ENSG00000267334, ENSG00000267335, ENSG00000267336, ENSG00000267340, ENSG00000267348, ENSG00000267360, ENSG00000267371, ENSG00000267375,
ENSG00000267376, ENSG00000267383, ENSG00000267385, ENSG00000267395, ENSG00000267396, ENSG00000267404, ENSG00000267408, ENSG00000267409, ENSG00000267416, ENSG00000267417, ENSG00000267422, ENSG00000267426, ENSG00000267432, ENSG00000267436, ENSG00000267446, ENSG00000267452, ENSG00000267471, ENSG00000267472, ENSG00000267475, ENSG00000267477, ENSG00000267480, ENSG00000267484, ENSG00000267487, ENSG00000267506, ENSG00000267517,
ENSG00000267518, ENSG00000267519, ENSG00000267526, ENSG00000267530, ENSG00000267532, ENSG00000267550, ENSG00000267552, ENSG00000267561, ENSG00000267570, ENSG00000267581, ENSG00000267582, ENSG00000267583, ENSG00000267591, ENSG00000267592, ENSG00000267595, ENSG00000267598, ENSG00000267604, ENSG00000267609, ENSG00000267611, ENSG00000267618, ENSG00000267623, ENSG00000267624, ENSG00000267629, ENSG00000267640, ENSG00000267642,
ENSG00000267648, ENSG00000267652, ENSG00000267653, ENSG00000267654, ENSG00000267658, ENSG00000267662, ENSG00000267676, ENSG00000267678, ENSG00000267689, ENSG00000267691, ENSG00000267692, ENSG00000267699, ENSG00000267712, ENSG00000267716, ENSG00000267717, ENSG00000267733, ENSG00000267737, ENSG00000267740, ENSG00000267742, ENSG00000267750, ENSG00000267751, ENSG00000267760, ENSG00000267764, ENSG00000267778, ENSG00000267779,
ENSG00000267799, ENSG00000267827, ENSG00000267852, ENSG00000267858, ENSG00000267905, ENSG00000267952, ENSG00000267980, ENSG00000267986, ENSG00000267990, ENSG00000268015, ENSG00000268061, ENSG00000268080, ENSG00000268083, ENSG00000268107, ENSG00000268133, ENSG00000268157, ENSG00000268163, ENSG00000268173, ENSG00000268186, ENSG00000268222, ENSG00000268230, ENSG00000268266, ENSG00000268267, ENSG00000268279, ENSG00000268364,
ENSG00000268400, ENSG00000268401, ENSG00000268465, ENSG00000268473, ENSG00000268505, ENSG00000268510, ENSG00000268518, ENSG00000268575, ENSG00000268581, ENSG00000268595, ENSG00000268614, ENSG00000268643, ENSG00000268742, ENSG00000268744, ENSG00000268750, ENSG00000268758, ENSG00000268784, ENSG00000268790, ENSG00000268797, ENSG00000268804, ENSG00000268849, ENSG00000268858, ENSG00000268869, ENSG00000268870, ENSG00000268889,
ENSG00000268938, ENSG00000268957, ENSG00000268975, ENSG00000268997, ENSG00000269014, ENSG00000269019, ENSG00000269025, ENSG00000269026, ENSG00000269032, ENSG00000269038, ENSG00000269054, ENSG00000269107, ENSG00000269110, ENSG00000269139, ENSG00000269145, ENSG00000269151, ENSG00000269153, ENSG00000269172, ENSG00000269181, ENSG00000269242, ENSG00000269243, ENSG00000269303, ENSG00000269307, ENSG00000269352, ENSG00000269388,
ENSG00000269403, ENSG00000269419, ENSG00000269421, ENSG00000269460, ENSG00000269469, ENSG00000269473, ENSG00000269476, ENSG00000269495, ENSG00000269514, ENSG00000269516, ENSG00000269533, ENSG00000269546, ENSG00000269547, ENSG00000269549, ENSG00000269580, ENSG00000269588, ENSG00000269590, ENSG00000269622, ENSG00000269646, ENSG00000269680, ENSG00000269681, ENSG00000269737, ENSG00000269749, ENSG00000269755, ENSG00000269800,
ENSG00000269811, ENSG00000269859, ENSG00000269896, ENSG00000269921, ENSG00000269954, ENSG00000269961, ENSG00000269968, ENSG00000269998, ENSG00000270008, ENSG00000270024, ENSG00000270067, ENSG00000270069, ENSG00000270084, ENSG00000270090, ENSG00000270098, ENSG00000270111, ENSG00000270136, ENSG00000270149, ENSG00000270177, ENSG00000270192, ENSG00000270202, ENSG00000270209, ENSG00000270249, ENSG00000270252, ENSG00000270255,
ENSG00000270269, ENSG00000270280, ENSG00000270281, ENSG00000270282, ENSG00000270296, ENSG00000270299, ENSG00000270313, ENSG00000270316, ENSG00000270321, ENSG00000270322, ENSG00000270324, ENSG00000270330, ENSG00000270332, ENSG00000270335, ENSG00000270342, ENSG00000270343, ENSG00000270344, ENSG00000270352, ENSG00000270402, ENSG00000270412, ENSG00000270419, ENSG00000270427, ENSG00000270433, ENSG00000270435, ENSG00000270443,
ENSG00000270449, ENSG00000270495, ENSG00000270500, ENSG00000270504, ENSG00000270512, ENSG00000270513, ENSG00000270516, ENSG00000270533, ENSG00000270549, ENSG00000270562, ENSG00000270570, ENSG00000270578, ENSG00000270591, ENSG00000270598, ENSG00000270604, ENSG00000270605, ENSG00000270607, ENSG00000270612, ENSG00000270619, ENSG00000270632, ENSG00000270652, ENSG00000270666, ENSG00000270673, ENSG00000270688, ENSG00000270691,
ENSG00000270699, ENSG00000270705, ENSG00000270711, ENSG00000270712, ENSG00000270714, ENSG00000270726, ENSG00000270739, ENSG00000270745, ENSG00000270761, ENSG00000270764, ENSG00000270775, ENSG00000270781, ENSG00000270788, ENSG00000270798, ENSG00000270811, ENSG00000270839, ENSG00000270842, ENSG00000270846, ENSG00000270856, ENSG00000270861, ENSG00000270866, ENSG00000270868, ENSG00000270872, ENSG00000270876, ENSG00000270889,
ENSG00000270891, ENSG00000270896, ENSG00000270902, ENSG00000270917, ENSG00000270929, ENSG00000270954, ENSG00000270969, ENSG00000270976, ENSG00000270977, ENSG00000270980, ENSG00000270982, ENSG00000270996, ENSG00000270997, ENSG00000271002, ENSG00000271013, ENSG00000271018, ENSG00000271022, ENSG00000271025, ENSG00000271040, ENSG00000271048, ENSG00000271064, ENSG00000271071, ENSG00000271086, ENSG00000271099, ENSG00000271100,
ENSG00000271105, ENSG00000271109, ENSG00000271118, ENSG00000271119, ENSG00000271128, ENSG00000271150, ENSG00000271163, ENSG00000271173, ENSG00000271180, ENSG00000271181, ENSG00000271190, ENSG00000271192, ENSG00000271196, ENSG00000271200, ENSG00000271222, ENSG00000271232, ENSG00000271253, ENSG00000271307, ENSG00000271309, ENSG00000271332, ENSG00000271333, ENSG00000271335, ENSG00000271343, ENSG00000271355, ENSG00000271361,
ENSG00000271365, ENSG00000271377, ENSG00000271380, ENSG00000271395, ENSG00000271412, ENSG00000271414, ENSG00000271418, ENSG00000271430, ENSG00000271443, ENSG00000271464, ENSG00000271474, ENSG00000271482, ENSG00000271483, ENSG00000271484, ENSG00000271486, ENSG00000271495, ENSG00000271500, ENSG00000271509, ENSG00000271526, ENSG00000271536, ENSG00000271538, ENSG00000271569, ENSG00000271573, ENSG00000271576, ENSG00000271578,
ENSG00000271581, ENSG00000271609, ENSG00000271616, ENSG00000271618, ENSG00000271629, ENSG00000271631, ENSG00000271652, ENSG00000271656, ENSG00000271680, ENSG00000271698, ENSG00000271707, ENSG00000271714, ENSG00000271727, ENSG00000271741, ENSG00000271749, ENSG00000271758, ENSG00000271779, ENSG00000271784, ENSG00000271849, ENSG00000271853, ENSG00000271855, ENSG00000271857, ENSG00000271874, ENSG00000271880, ENSG00000271888,
ENSG00000271889, ENSG00000271894, ENSG00000271918, ENSG00000271938, ENSG00000271943, ENSG00000271949, ENSG00000271959, ENSG00000271980, ENSG00000271991, ENSG00000272053, ENSG00000272057, ENSG00000272068, ENSG00000272078, ENSG00000272081, ENSG00000272086, ENSG00000272104, ENSG00000272139, ENSG00000272145, ENSG00000272146, ENSG00000272162, ENSG00000272166, ENSG00000272170, ENSG00000272172, ENSG00000272180, ENSG00000272192,
ENSG00000272195, ENSG00000272205, ENSG00000272250, ENSG00000272259, ENSG00000272269, ENSG00000272273, ENSG00000272274, ENSG00000272277, ENSG00000272282, ENSG00000272297, ENSG00000272305, ENSG00000272346, ENSG00000272367, ENSG00000272374, ENSG00000272384, ENSG00000272400, ENSG00000272407, ENSG00000272410, ENSG00000272438, ENSG00000272442, ENSG00000272446, ENSG00000272459, ENSG00000272476, ENSG00000272502, ENSG00000272508,
ENSG00000272523, ENSG00000272524, ENSG00000272525, ENSG00000272554, ENSG00000272556, ENSG00000272562, ENSG00000272617, ENSG00000272619, ENSG00000272645, ENSG00000272647, ENSG00000272657, ENSG00000272661, ENSG00000272662, ENSG00000272663, ENSG00000272677, ENSG00000272679, ENSG00000272692, ENSG00000272693, ENSG00000272694, ENSG00000272710, ENSG00000272721, ENSG00000272724, ENSG00000272734, ENSG00000272741, ENSG00000272752

Factor: SMARCA4 (SWI/SNF related BAF chromatin remodeling complex subunit ATPase 4)
